# NONHSAG028526

Organism: Homo sapiens
Source: miEAA, NPInter mature

microRNAs (5):
hsa-miR-362-5p, hsa-miR-149-3p, hsa-miR-193b-3p, hsa-miR-6504-3p, hsa-miR-3064-3p
